GO term: estradiol binding
Species: Rattus norvegicus
Database: Gene Ontology annotations
Description: Binding to estradiol.
Identifier: GO:1903924
Parent terms: is a steroid binding
Aspect: molecular function
Evidence codes: IDA direct assay; IEA electronic annotation; IMP mutant phenotype; IPI physical interaction; ISO sequence orthology

Genes annotated directly (4):
- Hsd17b1 (hydroxysteroid (17-beta) dehydrogenase 1): enables, IEA; ISO
- Gper1 (G protein-coupled estrogen receptor 1): enables, IMP PMID:24262995
- Atp5po (ATP synthase peripheral stalk subunit OSCP): enables, IDA PMID:10215039
- Esr2 (estrogen receptor 2): enables, IPI with estradiol PMID:9292936
